Gene list: Hashimoto Disease
Species: Homo sapiens
Database: Enrichr library GeDiPNet 2023
Set type: genes associated with a disease
Resource: http://gedipnet.bicnirrh.res.in/

Genes (23):
- BACH2 (BACH transcriptional regulator 2)
- C1S (complement C1s)
- CA10 (carbonic anhydrase 10 (inactive))
- CLCNKB (chloride voltage-gated channel Kb)
- CTLA4 (cytotoxic T-lymphocyte associated protein 4)
- DCLRE1C (DNA cross-link repair 1C)
- FOXD3 (forkhead box D3)
- IL2RA (interleukin 2 receptor subunit alpha)
- LPP (LIM domain containing preferred translocation partner in lipoma)
- MIR3681HG (MIR3681 host gene)
- PLCG2 (phospholipase C gamma 2)
- POLG (DNA polymerase gamma, catalytic subunit)
- PTEN (phosphatase and tensin homolog)
- PTPN22 (protein tyrosine phosphatase non-receptor type 22)
- SEC23B (SEC23 homolog B, COPII component)
- SLC12A3 (solute carrier family 12 member 3)
- SLC25A27 (solute carrier family 25 member 27)
- TBX2 (T-box transcription factor 2)
- TG (thyroglobulin)
- TIMM23 (translocase of inner mitochondrial membrane 23)
- TRIM60 (tripartite motif containing 60)
- TTC7A (tetratricopeptide repeat domain 7A)
- VAV3 (vav guanine nucleotide exchange factor 3)
